Organism: Saccharomyces cerevisiae S288C
Source: Gene Ontology annotations
Aspect: cellular component
Evidence codes: IDA direct assay; NAS non-traceable author statement

Genes annotated directly (3):
- BUD14 (protein phosphatase regulator BUD14): part of, IDA PMID:24828508; NAS PMID:24828508
- KEL1 (Kel1p): part of, IDA PMID:24828508; NAS PMID:24828508
- KEL2 (Kel2p): part of, IDA PMID:24828508; NAS PMID:24828508

GO term: Kelch-containing formin regulatory complex
A protein complex that regulates actin cable formation, polarized cell growth, and cytokinesis in a formin-dependent manner. In S. cerevisiae the complex is composed of Bud14p and two Kelch family proteins, Kel1p and Kel2p.
Identifier: GO:1990615
Synonyms: KFRC complex
Parent terms: is a protein-containing complex
